# protein localization to microtubule

Organism: Schizosaccharomyces pombe
Source: Gene Ontology annotations
Aspect: biological process
Evidence codes: IBA biological aspect of ancestor; IDA direct assay; IEA electronic annotation; IMP mutant phenotype

A process in which a protein is transported to, or maintained at, a microtubule.

Genes annotated directly (1):
- mal3 (microtubule-binding protein Mal3): involved in, IMP (has input tea2) PMID:12894167; IDA (has input klp2) PMID:24039245; IBA; IEA

Identifier: GO:0035372
Synonyms: protein localisation to microtubule
Parent terms: is a protein localization to microtubule cytoskeleton
